# GOBP_REGULATION_OF_PROTEIN_UBIQUITINATION

Organism: Mus musculus
Source: MSigDB 2026.2.Mm, GO biological process

regulation of protein ubiquitination

Members (199):
Abl1, Adgrb1, Aimp2, Akt1, Amer1, Angpt1, Arrb1, Arrb2, Arrdc3, Arrdc4, Atg5, Atg7, Axin1, Bag2, Bag5, Bcl10, Bex1, Bex2, Bex3, Bex4, Birc2, Birc3, Birc5, Birc7, Bmi1,
Caml, Cav1, Cblb, Cd300ld3, Cdc14b, Cdc20, Cdk1, Cdk5, Cdk5rap3, Cep63, Cep78, Chfr, Chp1, Commd1, Cry1, Ctnnb1, Cul3, Daxx, Dcun1d1, Ddx3x, Derl1, Dnaja1, Dnaja3, Dnajb2, Dtx3l,
Dysf, Epm2a, Fam107a, Fanci, Fancm, Fbxo2, Fbxo33, Fbxo4, Fbxo5, Fbxw7, Fgfr3, Foxf2, Fyn, Fzr1, Gabarap, Gbp4, Gclc, Gnl3l, Gps2, Gsk3a, Gsk3b, Gtpbp4, Hamp, Hamp2, Hdac3,
Hdac8, Herpud1, Hsp90aa1, Hsp90ab1, Hspa1a, Hspa1b, Hspa5, Hspbp1, Huwe1, Inava, Isg15, Ivns1abp, Kctd10, Kdm1a, Klhl40, Laptm5, Lrrk2, Mad2l1, Mad2l2, Mapk15, Mapk8, Mapk9, Marchf7, Mastl, Minar1,
Mta1, Mtbp, Mtor, Mycbp2, N4bp1, Ndfip1, Ndfip2, Ngf, Nhlrc1, Nlrc3, Nmi, Nod2, Npm1, Nscme3l, Nsmce3, Nxn, Ogt, Pabpn1l, Park7, Parp10, Paxip1, Pdcd6, Pef1, Peli1, Peli3,
Per2, Phf23, Pink1, Pinx1, Plaa, Ppia, Prickle1, Prkce, Prkcg, Prkn, Prmt3, Psmd10, Ptpn22, Pttg1ip, Rasd2, Rassf1, Rassf5, Rbx1, Rchy1, Ripk2, Rnf111, Rnf180, Rnf40, Rps2, Rps3,
Sash1, Senp2, Septin4, Sh3rf2, Siah2, Sirt7, Skp2, Sphk1, Spopl, Sprtn, Spry2, Spsb4, Sqstm1, Stk33, Stub1, Svbp, Tbc1d7, Tcf25, Tgfbr1, Ticam1, Tm9sf5, Tnfaip3, Trib3, Trim44, Tsg101,
Tspo, Tspyl5, Ttc36, U2af2, Ubb, Ube2d1, Ube2n, Ube2s, Ube2v1, Ube2v2, Ube3a, Ubqln1, Ubxn1, Ubxn2a, Ufl1, Usp4, Usp44, Vps28, Washc1, Wbp1l, Wdr48, Wfs1, Wnk1, Xiap

Exact source: GO:0031396
